Compound: oxazepam
Species: Homo sapiens
Database: DSigDB
Evidence: PubChem bioassay activity

Targets (4):
- ESR1 (estrogen receptor 1): Potency 0.6682 uM
- AR (androgen receptor): Potency 6.1628 uM; Potency 11.8832 uM; Potency 23.0875 uM; Potency 24.3118 uM
- NR3C1 (nuclear receptor subfamily 3 group C member 1): Potency 39.2429 uM
- PPARG (peroxisome proliferator activated receptor gamma): Potency 44.0313 uM
